plasma cell differentiation
Sus scrofa, Gene Ontology annotations

The process in which a B cell acquires the specialized features of a plasma cell. A plasma cell is a lymphocyte which develops from a B cell and produces high amounts of antibody.

Identifier: GO:0002317
Parent terms: is a mature B cell differentiation involved in immune response
Aspect: biological process
Evidence codes: IEA electronic annotation

Genes annotated directly (1):
- NFKBIZ (NFKB inhibitor zeta): involved in, IEA
